Relations of Homo sapiens SLC16A11 in MSigDB transcription factor motif sets, through Pathway Commons

SLC16A11 has its expression controlled by DDIT3; FOXF2; SP1; TCF3.